Disease: disease of cellular proliferation
Species: Homo sapiens
Database: Rat Genome Database disease ontology annotations
Description: A disease that is characterized by abnormally rapid cell division.
Identifier: DOID:14566
Synonyms: cell process disease; malignancies; malignancy; neoplasia; neoplasias; neoplasm
Parent terms: is a disease
Child terms with annotated genes: pre-malignant neoplasm (309); benign neoplasm (12859); X-linked immunodeficiency with magnesium defect, Epstein-Barr virus infection, and neoplasia (1); cancer (17069); Radiation-Induced Neoplasms (2); Multiple Primary Neoplasms (31); Tumor Predisposition Syndrome (8); Neoplasms by Histologic Type (16428); Experimental Neoplasms (531); Cutaneous Telangiectasia and Cancer Syndrome, Familial (1); Neoplasms by Site (17132); Neoplasms, Second Primary (7); Hereditary Neoplastic Syndromes (617); Neoplastic Pregnancy Complications (19); Paraneoplastic Syndromes (29); Cysts (339); Neoplasms, Hormone-Dependent (3); Neoplastic Processes (800)
Further genes annotated only to more specific terms: 17001
Evidence codes: EXP inferred from experiment; IAGP association of genotype and phenotype; IDA direct assay; IEP expression pattern; ISO sequence orthology

Genes annotated directly (332):
- ABCB1: EXP from CTD PMID:22269388
- ABCC6: IAGP from ClinVar PMID:10811882
- ACTB: IAGP from ClinVar PMID:35101336
- ACTG1: IAGP from ClinVar PMID:35101336
- ADAMTS2: IAGP from ClinVar PMID:25741868
- AHR: EXP from CTD PMID:22037238
- AKR1B10 (aldo-keto reductase family 1 member B10): EXP from CTD PMID:17329238
- AKT1: IAGP from ClinVar PMID:17611497; IAGP from ClinVar PMID:19802009; IAGP from ClinVar PMID:23134728
- AKT2: IAGP from ClinVar PMID:35101336
- ALK: IAGP from ClinVar PMID:21838707; IAGP from ClinVar PMID:25741868; IAGP from ClinVar PMID:28492532; 1 more
- AMER1: IAGP from ClinVar PMID:19079258; IAGP from ClinVar PMID:21498506
- APC: IAGP from ClinVar PMID:10077047; IAGP from ClinVar PMID:10213492; IAGP from ClinVar PMID:10346819; 11 more
- APOBEC3A (apolipoprotein B mRNA editing enzyme catalytic subunit 3A): EXP from CTD PMID:26258849
- APOBEC3B: EXP from CTD PMID:26258849
- AR: IAGP from ClinVar PMID:1430233; IAGP from ClinVar PMID:26813233; IAGP from ClinVar PMID:33750429
- ARHGAP45: EXP from CTD PMID:19096014
- ARID1A: IAGP from ClinVar PMID:23097632; IAGP from ClinVar PMID:25741868; IAGP from ClinVar PMID:26069190; 6 more
- ARID1B: IAGP from ClinVar PMID:25741868; IAGP from ClinVar PMID:35101336
- ARID2: IAGP from ClinVar PMID:32071245; IAGP from ClinVar PMID:35101336
- ASIP: ISO from CTD PMID:1473152
- ASXL1: IAGP from ClinVar PMID:20880116; IAGP from ClinVar PMID:26095772
- ATF2: EXP from CTD PMID:23591579
- ATM: EXP from CTD PMID:21177254; IAGP from ClinVar; IAGP from ClinVar PMID:16603769; 5 more
- ATR (ATR checkpoint kinase): IAGP from ClinVar PMID:35101336
- ATRX: IAGP from ClinVar PMID:23249563; IAGP from ClinVar PMID:35101336
- AXIN1: IAGP from ClinVar PMID:35101336
- AXIN2: IAGP from ClinVar PMID:25741868
- B2M: IAGP from ClinVar PMID:12958308; IAGP from ClinVar PMID:15661905; IAGP from ClinVar PMID:35101336
- BAP1: IAGP from ClinVar PMID:25741868; IAGP from ClinVar PMID:26011428; IAGP from ClinVar PMID:28492532; 2 more
- BARD1: IAGP from ClinVar PMID:20077502; IAGP from ClinVar PMID:25741868; IAGP from ClinVar PMID:30925164; 1 more
- BCL10: IAGP from ClinVar PMID:35101336
- BCL2: IAGP from ClinVar PMID:29020630; IAGP from ClinVar PMID:35101336
- BCL7A: IAGP from ClinVar PMID:35101336
- BCOR: IAGP from ClinVar PMID:35101336
- BCORL1: IAGP from ClinVar PMID:35101336
- BIRC3: IAGP from ClinVar PMID:17692804; IAGP from ClinVar PMID:35101336
- BIRC6: EXP from CTD PMID:18239605
- BMPR1A: IAGP from ClinVar PMID:11536076
- BRAF: IAGP from ClinVar PMID:12068308; IAGP from ClinVar PMID:15035987; IAGP from ClinVar PMID:18697864; 3 more
- BRCA1: EXP from CTD PMID:15520196; IAGP from ClinVar PMID:12698193; IAGP from ClinVar PMID:15689452; 3 more
- BRCA2: IAGP from ClinVar PMID:14647210; IAGP from ClinVar PMID:15004464; IAGP from ClinVar PMID:15695382; 7 more
- BRIP1 (BRCA1 interacting DNA helicase 1): IAGP from ClinVar PMID:17576681; IAGP from ClinVar PMID:24728327; IAGP from ClinVar PMID:25741868; 1 more
- BTG1: IAGP from ClinVar PMID:35101336
- BTG2: IAGP from ClinVar PMID:35101336
- BTK: IAGP from ClinVar PMID:35101336
- CAPN1: EXP from CTD PMID:19266085
- CARD11: IAGP from ClinVar PMID:1832341; IAGP from ClinVar PMID:21266526
- CASP8: IAGP from ClinVar PMID:15531912
- CAT: EXP from CTD PMID:21854796
- CBFB: IAGP from ClinVar PMID:23175372; IAGP from ClinVar PMID:31061501; IAGP from ClinVar PMID:35101336
- CCND1: IAGP from ClinVar PMID:27713153; IAGP from ClinVar PMID:35101336
- CCND3: IAGP from ClinVar PMID:22885699
- CCNE1 (cyclin E1): IAGP from ClinVar PMID:35101336
- CD58: IAGP from ClinVar PMID:35101336
- CD70: IAGP from ClinVar PMID:35101336
- CD79B: IAGP from ClinVar PMID:28619981; IAGP from ClinVar PMID:35101336
- CDH1: IAGP from ClinVar PMID:10037790; IAGP from ClinVar PMID:18726070; IAGP from ClinVar PMID:25184143; 4 more
- CDK12: IAGP from ClinVar PMID:25712099; IAGP from ClinVar PMID:35101336
- CDKN1A: IAGP from ClinVar PMID:35101336
- CDKN1B: IAGP from ClinVar PMID:35101336
- CDKN2A: EXP from CTD PMID:11544531; IAGP from ClinVar PMID:10491434; IAGP from ClinVar PMID:11687599; 5 more
- CDKN2C: IAGP from ClinVar PMID:35101336
- CHEK2: IAGP from ClinVar PMID:10617473; IAGP from ClinVar PMID:24879340; IAGP from ClinVar PMID:25741868
- CIC: IAGP from ClinVar PMID:21817013; IAGP from ClinVar PMID:28278156; IAGP from ClinVar PMID:31323153; 1 more
- CITED2: EXP from CTD PMID:21660965
- CREBBP: IAGP from ClinVar PMID:21390126; IAGP from ClinVar PMID:28970362; IAGP from ClinVar PMID:35101336
- CSF1R: EXP from CTD PMID:1390197
- CSF2: ISO PMID:21537082
- CTCF: IAGP from ClinVar PMID:35101336
- CTNNB1: IAGP from ClinVar PMID:10213482; IAGP from ClinVar PMID:10347231; IAGP from ClinVar PMID:10597262; 4 more
- DDX3X (DEAD-box helicase 3 X-linked): IAGP from ClinVar PMID:25382417
- DICER1: IAGP from ClinVar PMID:17923214; IAGP from ClinVar PMID:21882293; IAGP from ClinVar PMID:25741868; 1 more
- DIS3: IAGP from ClinVar PMID:20531386
- DKC1: ISO PMID:12522253
- DLC1: EXP from CTD PMID:21455586
- DNAJC10: EXP from CTD PMID:17353921
- DNMT1: IAGP from ClinVar PMID:35101336
- DNMT3A: IAGP from ClinVar PMID:23849776
- DTX1: IAGP from ClinVar PMID:25171927; IAGP from ClinVar PMID:35101336
- E2F1: EXP from CTD PMID:29464002
- EBF1: IAGP from ClinVar PMID:19996307; IAGP from ClinVar PMID:32364535; IAGP from ClinVar PMID:35101336
- EED: IAGP from ClinVar PMID:24457600
- EGFR: IAGP from ClinVar PMID:15118073; IAGP from ClinVar PMID:15681531; IAGP from ClinVar PMID:16931592; 6 more
- EGR2 (early growth response 2): IAGP from ClinVar PMID:28492532
- EIF1AX: IAGP from ClinVar PMID:30420357
- ENOX2 (ecto-NOX disulfide-thiol exchanger 2): EXP from CTD PMID:20518072
- EP300: IAGP from ClinVar PMID:28970362; IAGP from ClinVar PMID:35101336
- EPHA2 (EPH receptor A2): EXP from CTD PMID:21479221
- EPHA3 (EPH receptor A3): IAGP from ClinVar PMID:35101336
- ERBB2: IAGP from ClinVar PMID:12798140; IAGP from ClinVar PMID:22046346; IAGP from ClinVar PMID:23220880; 2 more
- ERBB3: IAGP from ClinVar PMID:23680147; IAGP from ClinVar PMID:24909266; IAGP from ClinVar PMID:26619011; 1 more
- ERCC1: EXP from CTD PMID:23203453
- ERCC2: IAGP from ClinVar PMID:24728327; IAGP from ClinVar PMID:29980530
- ERCC3: IAGP from ClinVar PMID:16947863
- ERCC4: IAGP from ClinVar PMID:23623389; IAGP from ClinVar PMID:35101336
- ESR1: IAGP from ClinVar PMID:24055055; IAGP from ClinVar PMID:24185510; IAGP from ClinVar PMID:28945887; 1 more
- ETV6: IAGP from ClinVar PMID:22162831; IAGP from ClinVar PMID:35101336
- EXT1: IAGP from ClinVar PMID:25741868
- EZH2: IAGP from ClinVar PMID:21078963
- FANCC: IAGP from ClinVar PMID:35101336
- FANCF: IAGP from ClinVar PMID:17082180 | susceptibility, ISO PMID:21915857
- FANCI: IAGP from ClinVar PMID:35101336
- FANCL: IAGP from ClinVar PMID:35101336
- FAS: IAGP from ClinVar PMID:19118384; IAGP from ClinVar PMID:35101336
- FASN: EXP from CTD PMID:20373869
- FAT1: IAGP from ClinVar PMID:25741868; IAGP from ClinVar PMID:30102337; IAGP from ClinVar PMID:35101336
- FAT4: IAGP from ClinVar PMID:35101336
- FBXW7: IAGP from ClinVar PMID:27247421; IAGP from ClinVar PMID:27993330; IAGP from ClinVar PMID:35101336
- FGF16: IAGP from ClinVar PMID:35101336
- FGF21: IAGP from ClinVar PMID:35101336
- FGFR2: IAGP from ClinVar PMID:10067911; IAGP from ClinVar PMID:18552176; IAGP from ClinVar PMID:24993163; 2 more
- FGFR3: IAGP from ClinVar PMID:11157491; IAGP from ClinVar PMID:12009017; IAGP from ClinVar PMID:29533785; 1 more
- FGFR4 (fibroblast growth factor receptor 4): IAGP from ClinVar PMID:19809159; IAGP from ClinVar PMID:30761385; IAGP from ClinVar PMID:35101336
- FLCN (folliculin): IAGP from ClinVar PMID:12204536
- FLT4: IAGP from ClinVar PMID:35101336
- FOXA1: IAGP from ClinVar PMID:32888433
- FOXO1: IAGP from ClinVar PMID:29721381; IAGP from ClinVar PMID:35101336
- GATA2: IAGP from ClinVar PMID:27389056
- GATA3: IAGP from ClinVar PMID:23435732; IAGP from ClinVar PMID:29535312; IAGP from ClinVar PMID:35101336
- GLMN: IAGP from ClinVar PMID:25741868
- GLP1R: EXP from CTD PMID:23471186
- GNA11 (G protein subunit alpha 11): IAGP from ClinVar PMID:35101336
- GNA13: IAGP from ClinVar PMID:35101336
- GNAI2: IAGP from ClinVar PMID:35101336
- GNAQ: IAGP from ClinVar PMID:23656586; IAGP from ClinVar PMID:35101336
- GNAS: IAGP from ClinVar PMID:35101336
- GPR55: EXP from CTD PMID:27423937
- GPX3: EXP from CTD PMID:21684681
- GRIN2A: IAGP from ClinVar PMID:23933819; IAGP from ClinVar PMID:35101336
- GSTO1: EXP from CTD PMID:21899313
- GSTT1: EXP from CTD PMID:25325283
- H3-3B: IAGP from ClinVar PMID:31515627
- H3C2: IAGP from ClinVar PMID:22286216
- HCK: EXP from CTD PMID:33617879
- HGF: IAGP from ClinVar PMID:35101336
- HMGA2 (high mobility group AT-hook 2): EXP from CTD PMID:18413806
- HNF1A: IAGP from ClinVar PMID:12574234
- HSF1: EXP from CTD PMID:22885793
- ID1: EXP from CTD PMID:16966095
- ID3: IAGP from ClinVar PMID:22885699; IAGP from ClinVar PMID:35101336
- IDH1: IAGP from ClinVar PMID:19228619; IAGP from ClinVar PMID:20513808
- IDH2: IAGP from ClinVar PMID:19228619; IAGP from ClinVar PMID:20171147
- IFNG: ISO PMID:21537082
- IGF1R: IAGP from ClinVar PMID:35101336
- IKZF1: IAGP from ClinVar PMID:31057532
- IL18: EXP from CTD PMID:21273262
- IL1B: EXP from CTD PMID:22467534
- IL2: EXP from CTD PMID:12579325
- IL3: ISO PMID:21537082
- IL7R (interleukin 7 receptor): IAGP from ClinVar PMID:21536738
- INO80: IAGP from ClinVar PMID:35101336
- INPP4A: IAGP from ClinVar PMID:35101336
- IRF8: IAGP from ClinVar PMID:35101336
- IRS4: IAGP from ClinVar PMID:35101336
- JAK3: IAGP from ClinVar PMID:25741868; IAGP from ClinVar PMID:26446793; IAGP from ClinVar PMID:35101336
- KCNH2: EXP from CTD PMID:24830940
- KDM5C: IAGP from ClinVar PMID:35101336
- KDM6A: EXP from CTD PMID:19330029; IAGP from ClinVar PMID:16199547; IAGP from ClinVar PMID:22002947; 2 more
- KDR: IAGP from ClinVar PMID:25031014; IAGP from ClinVar PMID:35101336
- KEAP1: IAGP from ClinVar PMID:17020408; IAGP from ClinVar PMID:19818716; IAGP from ClinVar PMID:27478040; 1 more
- KIT: IAGP from ClinVar PMID:23020152; IAGP from ClinVar PMID:35101336
- KLF2: IAGP from ClinVar PMID:25283840; IAGP from ClinVar PMID:35101336
- KLHL14 (kelch like family member 14): IAGP from ClinVar PMID:35101336
- KLHL6: IAGP from ClinVar PMID:35101336
- KMT2B: IAGP from ClinVar PMID:35101336
- KMT2C (lysine methyltransferase 2C): IAGP from ClinVar PMID:21853109; IAGP from ClinVar PMID:35101336
- KMT2D: IAGP from ClinVar PMID:25741868; IAGP from ClinVar PMID:26366712; IAGP from ClinVar PMID:28483418; 1 more
- KRAS: EXP from CTD PMID:10673434; IAGP from ClinVar PMID:11668624; IAGP from ClinVar PMID:15696205; 5 more
- LATS1: IAGP from ClinVar PMID:35101336
- LCN2: EXP from CTD PMID:17114340
- LIN28A: EXP from CTD PMID:19483683
- LIN28B: EXP from CTD PMID:19483683
- LRP1B: IAGP from ClinVar PMID:31164891; IAGP from ClinVar PMID:35101336
- LTB: IAGP from ClinVar PMID:35101336
- LTF: EXP from CTD PMID:16640825
- LYN: IAGP from ClinVar PMID:35101336
- LZTR1: IAGP from ClinVar PMID:23917401; IAGP from ClinVar PMID:30442762; IAGP from ClinVar PMID:35101336
- MAP2K1: IAGP from ClinVar PMID:18632602; IAGP from ClinVar PMID:32641410
- MAP2K4: IAGP from ClinVar PMID:35101336
- MAPK1: IAGP from ClinVar PMID:16273204
- MARVELD1: EXP from CTD PMID:31205918
- MAX: IAGP from ClinVar PMID:1730412; IAGP from ClinVar PMID:21685915; IAGP from ClinVar PMID:35101336
- MDM2: IAGP from ClinVar PMID:16199547; IAGP from ClinVar PMID:17576681; IAGP from ClinVar PMID:23653682; 2 more
- MECOM: IAGP from ClinVar PMID:25741868
- MEN1: IAGP from ClinVar PMID:16951149; IAGP from ClinVar PMID:30481156
- MGA: IAGP from ClinVar PMID:23039309
- MIR129-2: EXP from CTD PMID:29212414
- MLH1: IAGP from ClinVar PMID:14517962; IAGP from ClinVar PMID:15713769; IAGP from ClinVar PMID:16083711; 1 more
- MLH3: IAGP from ClinVar PMID:35101336
- MRE11: IAGP from ClinVar PMID:10612394
- MSH2 (mutS homolog 2): IAGP from ClinVar PMID:17531815; IAGP from ClinVar PMID:25741868; IAGP from ClinVar PMID:35101336
- MSH3: IAGP from ClinVar PMID:25741868
- MSH6: IAGP from ClinVar PMID:24033266; IAGP from ClinVar PMID:24100870; IAGP from ClinVar PMID:24728327; 1 more
- MSLN: EXP from CTD PMID:23277285
- MTOR: IAGP from ClinVar PMID:24631838; IAGP from ClinVar PMID:27482884; IAGP from ClinVar PMID:35101336
- MYC: EXP from CTD PMID:11559025; IAGP from ClinVar PMID:21163964; IAGP from ClinVar PMID:30709382; 1 more
- MYD88 (MYD88 innate immune signal transduction adaptor): IAGP from ClinVar PMID:35101336
- MYH8: IAGP PMID:15282353
- NACC1 (nucleus accumbens associated 1): EXP from CTD PMID:31101655
- NAT1: EXP from CTD PMID:11505221
- NBN: IAGP from ClinVar PMID:35101336
- NCEH1: EXP from CTD PMID:32171938
- NF1: IAGP from ClinVar PMID:10678181; IAGP from ClinVar PMID:10712197; IAGP from ClinVar PMID:23668869; 4 more
- NF2 (NF2, moesin-ezrin-radixin like (MERLIN) tumor suppressor): IAGP from ClinVar PMID:16199547; IAGP from ClinVar PMID:19910496; IAGP from ClinVar PMID:34046057
- NFE2L2: IAGP from ClinVar PMID:18757741; IAGP from ClinVar PMID:23936606; IAGP from ClinVar PMID:24366543
- NFKBIA: IAGP from ClinVar PMID:27647909
- NFKBIE: IAGP from ClinVar PMID:35101336
- NOS3: EXP from CTD PMID:18344980
- NOTCH1: IAGP from ClinVar PMID:11003647; IAGP from ClinVar PMID:15472075; IAGP from ClinVar PMID:16738328; 2 more
- NOTCH2: IAGP from ClinVar PMID:15897231; IAGP from ClinVar PMID:19445024; IAGP from ClinVar PMID:35101336
- NOTCH3: IAGP from ClinVar PMID:35101336
- NQO1: EXP from CTD PMID:8375015
- NRAS: IAGP from ClinVar PMID:10821536; IAGP from ClinVar PMID:12727991; IAGP from ClinVar PMID:17332249; 1 more
- NRG1: IAGP from ClinVar PMID:35101336
- NTRK1: IAGP from ClinVar PMID:26546295
- NTRK2: IAGP from ClinVar PMID:35101336
- NTRK3: IAGP from ClinVar PMID:35101336
- OCLN: EXP from CTD PMID:16982755
- OSBPL10: IAGP from ClinVar PMID:35101336
- PALB2: IAGP from ClinVar PMID:24141787
- PBRM1 (polybromo 1): IAGP from ClinVar PMID:28082722; IAGP from ClinVar PMID:35101336
- PCM1: IAGP from ClinVar PMID:35101336
- PDGFRA: IAGP from ClinVar PMID:15928335; IAGP from ClinVar PMID:22745105
- PDGFRB: IAGP from ClinVar PMID:35101336
- PDIA3: EXP from CTD PMID:17353921
- PIK3CA: IAGP from ClinVar PMID:15016963; IAGP from ClinVar PMID:15647370; IAGP from ClinVar PMID:15930273; 14 more
- PIK3CB: IAGP from ClinVar PMID:27147599; IAGP from ClinVar PMID:29279775; IAGP from ClinVar PMID:29533785
- PIK3CG: IAGP from ClinVar PMID:33661099
- PIK3R1: IAGP from ClinVar PMID:17932254; IAGP from ClinVar PMID:20713702; IAGP from ClinVar PMID:25284480; 3 more
- PIM1 (Pim-1 proto-oncogene, serine/threonine kinase): IAGP from ClinVar PMID:35101336
- PLAUR: EXP from CTD PMID:22261521; IEP PMID:14595671
- PLEKHS1: EXP from CTD PMID:25261935
- PMS2: IAGP from ClinVar PMID:12697830
- POLD1: IAGP from ClinVar PMID:25741868
- POLE: IAGP from ClinVar PMID:25741868; IAGP from ClinVar PMID:28492532; IAGP from ClinVar PMID:35101336
- POT1: IAGP from ClinVar PMID:24686849
- PPARA: EXP from CTD PMID:17405874
- PPARG: IAGP from ClinVar PMID:30651555
- PPP2R1A: IAGP from ClinVar PMID:27485451; IAGP from ClinVar PMID:35101336
- PPT1: EXP from CTD PMID:30442709
- PRDM1: IAGP from ClinVar PMID:35101336
- PREX2: IAGP from ClinVar PMID:22622578; IAGP from ClinVar PMID:35101336
- PRKDC: IAGP from ClinVar PMID:35101336
- PTCH1: IAGP from ClinVar PMID:16301862; IAGP from ClinVar PMID:25741868
- PTEN: IAGP from ClinVar PMID:10232405; IAGP from ClinVar PMID:10400703; IAGP from ClinVar PMID:10400993; 23 more
- PTGS2: EXP from CTD PMID:20155627
- PTPN1 (protein tyrosine phosphatase non-receptor type 1): IAGP from ClinVar PMID:35101336
- PTPN11: IAGP from ClinVar PMID:11704759
- PTPN6 (protein tyrosine phosphatase non-receptor type 6): IAGP from ClinVar PMID:35101336
- PTPRD (protein tyrosine phosphatase receptor type D): IAGP from ClinVar PMID:19478061; IAGP from ClinVar PMID:35101336
- PTPRS: IAGP from ClinVar PMID:35101336
- PTPRT: IAGP from ClinVar PMID:35101336
- RAC1: IAGP from ClinVar PMID:25056119
- RAD17 (RAD17 checkpoint clamp loader component): IAGP from ClinVar PMID:35101336
- RAD21: IAGP from ClinVar PMID:35101336
- RAD50: IAGP from ClinVar PMID:35101336
- RAD51B: IAGP from ClinVar PMID:35101336
- RAD51C: IAGP from ClinVar PMID:35101336
- RAD52: IAGP from ClinVar PMID:35101336
- RAD54L: IAGP PMID:10362365
- RANBP2: IAGP from ClinVar PMID:35101336
- RARA: IAGP from ClinVar PMID:35101336
- RB1: IAGP from ClinVar PMID:10486322; IAGP from ClinVar PMID:16199547; IAGP from ClinVar PMID:25741868; 1 more
- RBM10: IAGP from ClinVar PMID:26853560; IAGP from ClinVar PMID:28091594
- RET: IAGP from ClinVar PMID:27496134; IAGP from ClinVar PMID:35101336
- REV3L: IAGP from ClinVar PMID:29307819; IAGP from ClinVar PMID:35101336
- RHOA: IAGP from ClinVar PMID:24413737; IAGP from ClinVar PMID:26616858; IAGP from ClinVar PMID:27369867; 1 more
- RHOH: IAGP from ClinVar PMID:35101336
- RICTOR: IAGP from ClinVar PMID:35101336
- RNF43: IAGP from ClinVar PMID:26350900
- ROS1 (ROS proto-oncogene 1, receptor tyrosine kinase): IAGP from ClinVar PMID:35101336
- S1PR2: IAGP from ClinVar PMID:35101336
- SAMHD1 (SAM and HD domain containing deoxynucleoside triphosphate triphosphohydrolase 1): IAGP from ClinVar PMID:34976810
- SDHA: IAGP from ClinVar PMID:25741868
- SETD1B: IAGP from ClinVar PMID:35101336
- SETD2: IAGP from ClinVar PMID:24852293; IAGP from ClinVar PMID:32674319; IAGP from ClinVar PMID:35101336
- SETD5 (SET domain containing 5): IAGP from ClinVar PMID:35101336
- SF3B1: IAGP from ClinVar PMID:23313955; IAGP from ClinVar PMID:24709888
- SKP2: EXP from CTD PMID:18451165
- SLC5A5 (solute carrier family 5 member 5): EXP from CTD PMID:15522214
- SMAD2: IAGP from ClinVar PMID:23139211
- SMAD3 (SMAD family member 3): IAGP from ClinVar PMID:16828225; IAGP from ClinVar PMID:35101336
- SMAD4: IAGP from ClinVar PMID:10441006; IAGP from ClinVar PMID:10479724; IAGP from ClinVar PMID:10636916; 8 more
- SMARCA1 (SNF2 related chromatin remodeling ATPase 1): IAGP from ClinVar PMID:35101336
- SMARCA4: IAGP from ClinVar PMID:29323272; IAGP from ClinVar PMID:35101336
- SMO: IAGP from ClinVar PMID:25759019
- SNORD50A: EXP from CTD PMID:26595770
- SNORD50B: EXP from CTD PMID:26595770
- SNRPB2: IEP PMID:18519667
- SOCS1: IAGP from ClinVar PMID:19734449; IAGP from ClinVar PMID:35101336
- SOD2: EXP from CTD PMID:11165872; ISO PMID:14679299
- SOX9: IAGP from ClinVar PMID:10446171; IAGP from ClinVar PMID:35101336
- SPEN (spen family transcriptional repressor): IAGP from ClinVar PMID:25741868
- SPOP: IAGP from ClinVar PMID:23559371; IAGP from ClinVar PMID:24508459; IAGP from ClinVar PMID:25766326; 1 more
- SPP1: IDA PMID:15776015
- SRF (serum response factor): EXP from CTD PMID:17116645
- SST: EXP from CTD PMID:21692635
- STAG2: IAGP from ClinVar PMID:21852505; IAGP from ClinVar PMID:26871722; IAGP from ClinVar PMID:35101336
- STAT3 (signal transducer and activator of transcription 3): IAGP from ClinVar PMID:22591296; IAGP from ClinVar PMID:32278856
- STAT5B: IAGP from ClinVar PMID:24573384
- STAT6: IAGP from ClinVar PMID:16213149
- STK11 (serine/threonine kinase 11): IAGP from ClinVar PMID:15188174; IAGP from ClinVar PMID:23612973; IAGP from ClinVar PMID:34849607; 1 more
- SUZ12: IAGP from ClinVar PMID:35101336
- TBL1XR1: IAGP from ClinVar PMID:35101336
- TBX3: IAGP from ClinVar PMID:35101336
- TENM4: IAGP from ClinVar PMID:35101336
- TERT: EXP from CTD PMID:25261935; IAGP from ClinVar PMID:23348503
- TFPI: IEP PMID:11864704
- TGFBR1: IAGP from ClinVar PMID:16199547
- TGFBR2: IAGP from ClinVar PMID:15731757; IAGP from ClinVar PMID:25741868; IAGP from ClinVar PMID:28492532; 1 more
- TMSB4X (thymosin beta 4 X-linked): IAGP from ClinVar PMID:35101336
- TNFAIP3: IAGP from ClinVar PMID:19412164; IAGP from ClinVar PMID:23134590; IAGP from ClinVar PMID:26642243; 1 more
- TNFRSF10A (TNF receptor superfamily member 10a): EXP from CTD PMID:19652058
- TNFRSF14: IAGP from ClinVar PMID:35101336
- TOP1: EXP from CTD PMID:11598410
- TP53 (tumor protein p53): IAGP from ClinVar PMID:10411893; IAGP from ClinVar PMID:10432928; IAGP from ClinVar PMID:10435620; 31 more | onset, ISO PMID:22917926
- TRAF2: IAGP from ClinVar PMID:35101336
- TRPV1: EXP from CTD PMID:21349818
- TSC1: IAGP from ClinVar PMID:10227394; IAGP from ClinVar PMID:35101336
- TSC2: IAGP from ClinVar PMID:10735580; IAGP from ClinVar PMID:18414213; IAGP from ClinVar PMID:18854862
- U2AF1: IAGP from ClinVar PMID:25267526
- VAV1: IAGP from ClinVar PMID:35101336
- VDR: EXP from CTD PMID:10389917
- VEGFA: EXP from CTD PMID:18494554
- VHL: IAGP from ClinVar PMID:10567493
- WDR74: EXP from CTD PMID:25261935
- WRAP53: IAGP from ClinVar PMID:25741868
- XBP1: IAGP from ClinVar PMID:35101336
- XPO1: IAGP from ClinVar PMID:27312238
- YY1 (YY1 transcription factor): EXP from CTD PMID:22467534
- ZEB2: IAGP from ClinVar PMID:35101336
- ZFHX3: IAGP from ClinVar PMID:35101336
